# NFE2L2 (NFE2 like bZIP transcription factor 2)

Organism: Homo sapiens
Source: ChEA3 tissue library, lung
Content: genes co-expressed with the factor in samples of this tissue

Co-expressed genes (300):
GBP6, SPRR3, NTRK2, CSTA, PKP1, SGK1, ABCC5, TP63, TMPRSS11D, DSG3, CERS3, TMPRSS11A, FETUB, ADH7, FAT2, FOXE1, PELI1, SACK1C, BCL6, DIPK2A, CALML3, DNAJC19P5, ABCA13, LRRC4, SOX2,
DSC3, ACAP2, PTPRZ1, ZBTB7C, ST6GALNAC2, ATP13A5, B3GNT5, MAP3K8, KLF5, RAPGEFL1, LIMK2, PGLYRP3, NOS2, ATP11B, PPP1R15B, CSRNP1, PPP1R15A, SERPINB13, RNF19B, GLUL, NFIL3, HCAR2, HBP1, FOSL2, ZC3H12A,
OTUD1, NEK4P1, CLCA2, HECA, SLC20A2, NFKBIZ, NTS, RNF13, GSTA1, ETS2, KLHL24, PRRG4, ARL5B, IGSF3, GBP2, GLTP, PLEKHF2, PNRC1, SACK1B, FGFR2, IRF6, PLD1, KRT15, CLCA4, CD83,
MXD1, CYP26A1, ADH1C, SUSD6, ZNF750, PPTC7, BTG2, IVNS1ABP, SLC12A6, MAP3K5, C9orf72, BHLHE40, GPNMB, MYLIP, KLF3, PNPLA8, BACH1, GRHL3, P2RY1, UGT1A7, UPK1B, LYN, ZFP36, TNFSF10, SAT1,
NR4A3, CSGALNACT2, RPTN, SLC9A2, JUNB, PLEKHM1, NR4A2, CYTH1, MAFB, UGT1A13P, HBEGF, SPRR2A, S100A8, AADACL2, NFKBID, IL1RN, NCF2, FEM1C, RALGDS, BCL2A1, TRPV4, MCL1, LONRF1, MAP3K2, CD9,
NECTIN1, KRT4, PLK3, TREM1, AQP9, CTSS, NOD2, JOSD1, NAMPT, NFKB1, ACSL1, CSF2RB, CLDN1, PIK3CA, STAT5A, DUSP1, NDEL1, TLR1, GABARAPL1, IFNGR1, KDM7A, ITGB8, SPRR1A, KLF4, MTMR3,
BCL3, SESN1, FOXN3, KDM6B, IL4R, MSL2, WTAP, FAM110C, TMCC3, GCH1, SCPEP1, GNA13, HIPK3, ACKR3, RGS2, DRAM2, CYP4X1, RP11-546M4.1, SRGN, PGAP1, AC114812.9, UGT1A5, SOCS3, RPL17P11, SEMA4A,
LIPN, DNAJB3P, EGR2, ITM2B, KLF6, C3AR1, PLA2R1, PLEKHO2, GJB6, PTGS2, PERP, HCAR3, KLF11, TMEM167B, EIF2AK3, DLG1, ZHX2, GK, ARHGEF4, MPZL2, CYRIA, SLCO3A1, C5AR1, IRF8, ITPKB,
LILRB3, CXCL8, STAT3, NCF4, ZBTB21, THEMIS2, IPMK, CORO2A, DNAJB9, RNF144B, TRIB1, GTPBP1, HCK, OSBPL11, FRAT2, SAMSN1, EGR3, RLF, SLC2A3, PILRA, GSTA9P, SMAP2, NONOP2, FBXO34, FGL2,
ARHGAP27, TNFAIP3, RNF149, PTPRE, TLE4, ITGAM, ATF3, UBE2FP2, NCOA7, ITPRIP, NFKBIA, CREBRF, PIK3AP1, SORL1, ZFAND5, MARCHF7, SUSD4, AC114812.10, CD300LF, SIK3, FGR, HLA-DRA, LITAF, FPR1, PI3,
STIM2, TMPRSS11F, FXYD3, NSD3, CAPN14, STX11, TESK2, TP53INP2, CHSY1, AGTPBP1, ICAM1, N4BP1, KLF10, CLEC7A, SESN3, IRF1, BCL2L11, BTG3, THBD, DENND5A, OLR1, OSM, SOS2, TRIM29, IFNAR1,
ELL, BMAL1, NCF1, FOS, PLSCR1, PDE4B, PLXNC1, IL3RA, WDR47, SLC25A25, ITGAX, WAS, NFAM1, NFKBIE, NIPAL2, CASP1, TLR4, LAPTM5, DPEP2, NCF1C, RANBP3L, RAB8B, PRDM2, GABRE, UBE2D3
